pantothenate biosynthetic process
Arabidopsis thaliana, Gene Ontology annotations

The chemical reactions and pathways resulting in the formation of pantothenate, the anion of pantothenic acid. It is a B complex vitamin that is a constituent of coenzyme A and is distributed ubiquitously in foods.

Identifier: GO:0015940
Synonyms: pantothenate anabolism; pantothenate biosynthesis; pantothenate formation; pantothenate synthesis; vitamin B5 biosynthesis; vitamin B5 biosynthetic process
Parent terms: is a pantothenate metabolic process; is a water-soluble vitamin biosynthetic process; is a modified amino acid biosynthetic process; is a monocarboxylic acid biosynthetic process
Aspect: biological process
Evidence codes: IBA biological aspect of ancestor; IEA electronic annotation; IMP mutant phenotype; TAS traceable author statement

Genes annotated directly (4):
- PANC (pantoate-beta-alanine ligase): acts upstream of or within, IMP PMID:17932772 | involved in, IEA; IBA
- AT5G34780 (thiamine diphosphate-binding fold (THDP-binding) superfamily protein): acts upstream of or within, TAS PMID:14675432 | involved in, IEA
- PANB2 (Phosphoenolpyruvate carboxylase family protein): involved in, IEA; IBA
- KPHMT1 (ketopantoate hydroxymethyltransferase 1): involved in, IEA; IBA
